# dystrophic cardiac calcinosis

Organism: Mus musculus (genes given as human orthologs)
Source: Harmonizome dataset MPO Gene-Phenotype Associations
Set type: phenotype
Association: gene-phenotype associations from phenotyping studies of knockout mice
Measurement: association by various assays depending on phenotype

a condition characterized by the localized deposition of calcium salts in the heart; often occurring in association with inflammation or atherosclerotic lesions and other pathological states (Mammalian Phenotype Ontology, MP_0002837)

Genes (13):
- DNM1L (dynamin 1L)
- MYH6 (myosin heavy chain 6)
- ABCC6 (ATP binding cassette subfamily C member 6)
- SCG5 (secretogranin V)
- MYBPC3 (myosin binding protein C3)
- GSTZ1 (glutathione S-transferase zeta 1)
- MMP9 (matrix metallopeptidase 9)
- SLC2A4 (solute carrier family 2 member 4)
- SGCD (sarcoglycan delta)
- CCN3 (cellular communication network factor 3)
- PIK3R1 (phosphoinositide-3-kinase regulatory subunit 1)
- MYL2 (myosin light chain 2)
- DES (desmin)

Link: http://www.informatics.jax.org/searches/Phat.cgi?id=MP:0002837
